Organism: Homo sapiens
Source: Harmonizome dataset GO Biological Process Annotations 2025
Set type: biological process
Association: gene-biological process associations from curated gene annotations
Measurement: association by literature curation

Genes (8):
DLL1, HOXA7, SRSF6, REG3A, REG3G, EXTL3, OVOL2, GDF3

Set: negative regulation of epidermal cell differentiation
Any process that stops, prevents, or reduces the frequency, rate or extent of epidermal cell differentiation. (Gene Ontology, GO_0045605)
Link: http://amigo.geneontology.org/amigo/term/GO:0045605
